CYP4F3 (Homo sapiens): relations recorded in curated interaction databases

CYP4F3 interacts with CD177 (IntAct) [PMID 21193407]; HNF4A (BIND) [PMID 14988562]; KIF20A (BioGRID) [PMID 31586073]; PDS5B (IntAct/BioGRID) [PMID 30021884]; RIGI (BioGRID) [PMID 32513696]; TM4SF20 (BioGRID) [PMID 33961781].